# bronchus carcinoma

Organism: Homo sapiens
Source: Rat Genome Database disease ontology annotations
Further genes annotated only to more specific terms: 2344
Evidence codes: IEP expression pattern

A bronchus cancer that has material basis in epithelial cells.

Genes annotated directly (4):
- GSTP1 (glutathione S-transferase pi 1): IEP PMID:10749130
- ICAM1 (intercellular adhesion molecule 1): IEP PMID:18764914
- IL10 (interleukin 10): IEP PMID:8030748
- IL1RN (interleukin 1 receptor antagonist): IEP PMID:8030748

Identifier: DOID:3904
Synonyms: BC - bronchogenic carcinoma; Bronchial Carcinoma; bronchial carcinomas; Bronchogenic Carcinoma; bronchogenic carcinomas
Parent terms: is a bronchus cancer; is a carcinoma
Child terms with annotated genes: lung non-small cell carcinoma (2321); lung small cell carcinoma (87)
